Organism: Danio rerio
Source: Gene Ontology annotations
Aspect: biological process
Evidence codes: IBA biological aspect of ancestor; ISS sequence or structural similarity

Genes annotated directly (3):
- lrwd1 (leucine-rich repeats and WD repeat domain containing 1): involved in, ISS; IBA
- nipbla (NIPBL cohesin loading factor a): involved in, IBA
- nipblb (NIPBL cohesin loading factor b): involved in, IBA

GO term: establishment of protein localization to chromatin
The directed movement of a protein to a part of a chromosome that is organized into chromatin.
Identifier: GO:0071169
Synonyms: establishment of protein localisation to chromatin
Parent terms: is a establishment of protein localization to chromosome
